Irregular Coat Pigmentation MP:0000372
Mus musculus, Enrichr library MGI Mammalian Phenotype Level 4 2024

Set type: genes associated with a phenotype
Resource: http://www.informatics.jax.org/

Genes (19):
Kitl, Kit, Mbtps1, Elovl3, Slc45a2, Pmel, Edar, Eda, Tet1, a, Rpl38, Mitf, Tbx15, Frem2, Nsdhl, Tyr, Bcl2, Atp7a, Pepd
